Organism: Mus musculus
Source: Mouse Genome Informatics, Mammalian Phenotype annotations of single-gene genotypes

Genes whose perturbation gives this phenotype (3):
- Ttll1 (tubulin tyrosine ligase-like 1): Ttll1<tm1Seto>/Ttll1<tm1Seto> PMID:20498047
- Tekt2 (tektin 2): Tekt2<Gt(OST12401)Lex>/Tekt2<Gt(OST12401)Lex> PMID:15340058
- Hydin (HYDIN, axonemal central pair apparatus protein): Hydin<hy3-Tg(Bdnf)459Ove>/Hydin<hy3-Tg(Bdnf)459Ove> PMID:18250199; Hydin<hy3>/Hydin<hy3> PMID:18250199

Further genes annotated to more specific terms (13):
- Ak7 (adenylate kinase 7)
- Cby1 (chibby family member 1, beta catenin antagonist)
- Cfap206 (cilia and flagella associated protein 206)
- Cfap54 (cilia and flagella associated protein 54)
- Crb3 (crumbs family member 3)
- Dpcd (deleted in primary ciliary dyskinesia)
- Gas2l2 (growth arrest-specific 2 like 2)
- Kif27 (kinesin family member 27)
- Muc5b (mucin 5, subtype B, tracheobronchial)
- Nme5 (NME/NM23 family member 5)
- Odad4 (outer dynein arm complex subunit 4)
- Spag17 (sperm associated antigen 17)
- Zmynd10 (zinc finger, MYND domain containing 10)

Phenotype: abnormal mucociliary clearance
anomaly in the mechanism that removes mucus and other foreign particles and microorganisms from the lungs by directed ciliary movement and secretory activity of the tracheobronchial submucosal glands
Identifier: MP:0001947
Synonyms: abnormal lung clearance; abnormal mucociliary transport
Parent terms: is a abnormal respiratory system physiology
Child terms with annotated genes: impaired mucociliary clearance (13)
